GO term: Cdc73/Paf1 complex
Species: Saccharomyces cerevisiae S288C
Database: Gene Ontology annotations
Description: A multiprotein complex that associates with RNA polymerase II and general RNA polymerase II transcription factor complexes and may be involved in both transcriptional initiation and elongation. In Saccharomyces the complex contains Paf1p, Cdc73p, Ctr9p, Rtf1p, and Leo1p.
Identifier: GO:0016593
Synonyms: Paf1 complex; Paf1p complex
Parent terms: is a transcription elongation factor complex; part of RNA polymerase II, holoenzyme
Aspect: cellular component
Evidence codes: IBA biological aspect of ancestor; IEA electronic annotation; IPI physical interaction

Genes annotated directly (7):
- CCR4 (CCR4-NOT core exoribonuclease subunit CCR4): part of, IPI with CDC73 PMID:9891041
- CDC73 (Cdc73p): part of, IPI with PAF1 PMID:11884586; IPI with RTF1 PMID:11884586; IPI with LEO1 PMID:11884586; IPI with RTF1 PMID:11927560; 4 more
- CTR9 (Ctr9p): part of, IPI with PAF1 PMID:10219085; IPI with CDC73 PMID:10219085; IPI with PAF1 PMID:11884586; IPI with RTF1 PMID:11884586; 4 more
- HPR1 (Hpr1p): part of, IPI with PAF1 PMID:9891041; IPI with CDC73 PMID:9891041
- LEO1 (Paf1-complex subunit LEO1): part of, IPI with PAF1 PMID:11884586; IPI with RTF1 PMID:11884586; IPI with CDC73 PMID:11884586; IPI with CTR9 PMID:11884586; 4 more
- PAF1 (Paf1p): part of, IPI with CDC73 PMID:11884586; IPI with CTR9 PMID:11884586; IPI with RTF1 PMID:11927560; IPI PMID:19531475; 3 more
- RTF1 (RNA polymerase-associated protein): part of, IPI with CDC73 PMID:11884586; IPI with CTR9 PMID:11884586; IPI with PAF1 PMID:11927560; IPI with CDC73 PMID:11927560; 4 more
